microRNA set: histone H2AR3 methyltransferase activity (GO:0070612)
Species: Rattus norvegicus
Database: miEAA, GO Annotations indirect mature

microRNAs (1):
- rno-miR-18a-5p
